# absent primordial ovarian follicles

Organism: Mus musculus
Source: Mouse Genome Informatics, Mammalian Phenotype annotations of single-gene genotypes

absence of the ovarian follicle that is indiscernible to the naked eye and develops into to primary, secondary, and finally mature vesicular follicles

Genes whose perturbation gives this phenotype (8):
- Adrm1 (adhesion regulating molecule 1 26S proteasome ubiquitin receptor): Adrm1<Gt(OST128063)Lex>/Adrm1<Gt(OST128063)Lex> PMID:21048919
- Cdk2 (cyclin dependent kinase 2): Cdk2<tm1Kald>/Cdk2<tm1Kald> PMID:14561402
- Elavl2 (ELAV like RNA binding protein 2): Elavl2<tm1.2Ysa>/Elavl2<tm1.2Ysa> PMID:31657143
- Figla (folliculogenesis specific basic helix-loop-helix): Figla<tm1Dean>/Figla<tm1Dean> PMID:11023867
- Foxl2 (forkhead box L2): Foxl2<tm1Tre>/Foxl2<tm1Tre> PMID:14736745
- Lhx8 (LIM homeobox protein 8): Lhx8<tm1Lmgd>/Lhx8<tm1Lmgd> PMID:18509161
- Rad21l (RAD21-like (S. pombe)): Rad21l<tm1Amp>/Rad21l<tm1Amp> PMID:21743440
- Tex12 (testis expressed 12): Tex12<tm1Hoog>/Tex12<tm1Hoog> PMID:18611960

Identifier: MP:0011122
Parent terms: is a decreased primordial ovarian follicle number
